Organism: Mus musculus
Source: miEAA, miRTarBase mature

microRNAs (5):
- mmu-miR-129-5p
- mmu-miR-182-5p
- mmu-miR-361-5p
- mmu-miR-5101
- mmu-miR-5113

microRNA set: Ctbp2
